# CAMK2G (calcium/calmodulin dependent protein kinase II gamma)

Organism: Homo sapiens
Source: KEA3, PhosphoNetworks.rawKSI library
Content: substrates found on protein microarrays (PhosphoNetworks)

Substrates (23):
PRKACA OTUD7B NOL7 CSRP3 MBNL3 NOC2L ETS1 SOX10 POLR2J UHMK1 MTA1 ERCC6L POLR2K RBM17 UBXN1 GPBP1L1 ACAP2 AURKC ZNF503 ZHX2 CAMKK1 PDS5A ETV4
